Organism: Bos taurus
Source: Gene Ontology annotations
Aspect: biological process
Evidence codes: IEA electronic annotation

Genes annotated directly (2):
- AICDA (activation induced cytidine deaminase): involved in, IEA
- CTNNBL1 (catenin beta like 1): involved in, IEA

Further genes annotated to more specific terms (21):
BATF, CYREN, EXOSC3, HMCES, LIG4, MCM3AP, MLH1, MSH2, NBN, NFKBIZ, PMS2, POLQ, PRKDC, REV1, RNF168, RNF8, SAMHD1, SMC2, SMC4, TCF3, YY1

GO term: somatic diversification of immunoglobulins
The somatic process that results in the generation of sequence diversity of immunoglobulins.
Identifier: GO:0016445
Synonyms: somatic diversification of antibodies
Parent terms: is a somatic diversification of immune receptors; part of immunoglobulin production
Child terms with annotated genes: somatic diversification of immunoglobulins involved in immune response (7); somatic hypermutation of immunoglobulin genes (8); somatic recombination of immunoglobulin gene segments (14)
